Organism: Mus musculus
Source: Mouse Genome Informatics, Mammalian Phenotype annotations of single-gene genotypes

Genes whose perturbation gives this phenotype (6):
- Bhlha9 (basic helix-loop-helix family, member a9): Bhlha9<tm1Nba>/Bhlha9<tm1Nba> PMID:24852374
- Fbn2 (fibrillin 2): Fbn2<tm1Rmz>/Fbn2<tm1Rmz> PMID:11470817
- Fras1 (Fraser extracellular matrix complex subunit 1): Fras1<rdf>/Fras1<rdf> PMID:26813283
- Ps (polysyndactyly): Ps/Ps PMID:4309830
- Sfrp2 (secreted frizzled-related protein 2): Sfrp2<tm1Ktas>/Sfrp2<tm1Ktas> PMID:18729207
- Smoc1 (SPARC related modular calcium binding 1): Smoc1<Tn(sb-lacZ,GFP)IR3.PV384Jtak>/Smoc1<Tn(sb-lacZ,GFP)IR3.PV384Jtak> PMID:21194678

Further genes annotated to more specific terms (1):
- Aktip (AKT interacting protein)

Phenotype: abnormal interdigital cell death
change in the expected number of cells undergoing programmed cell death (apoptosis) in the autopod during development, precluding the sculpting of normal digits
Identifier: MP:0009874
Synonyms: abnormal interdigital apoptosis
Parent terms: is a abnormal apoptosis; is a abnormal digit development
Child terms with annotated genes: absent interdigital cell death (2)
